Cell type: Podocyte, Glomerulus
Species: Mus musculus
Database: CellMarker 2.0
Cell Ontology: CL:0000653
Papers: Inhibition of the ERK1/2-mTORC1 axis ameliorates proteinuria and the fibrogenic action of transforming growth factor-β in Adriamycin-induced glomerulosclerosis. Kidney international 2019 (PMID 31377057) | Global transcriptomic changes occur in aged mouse podocytes. Kidney international 2020 (PMID 32592814) | Single-Cell Transcriptome Profiling of the Kidney Glomerulus Identifies Key Cell Types and Reactions to Injury. Journal of the American Society of Nephrology : JASN 2020 (PMID 32651223) | Single-Cell Chromatin and Gene-Regulatory Dynamics of Mouse Nephron Progenitors. Journal of the American Society of Nephrology : JASN 2022 (PMID 35383123)
Tissue: Glomerulus
Condition: normal

Marker genes (16):
- Aqp1 (aquaporin 1): experiment (PMID 35383123)
- Cdkn1c (cyclin dependent kinase inhibitor 1C): experiment (PMID 32651223)
- Cldn19 (claudin 19): experiment (PMID 35383123)
- Cldn5 (claudin 5): experiment (PMID 35383123)
- FSGS: experiment (PMID 31377057)
- Hnf4a (hepatic nuclear factor 4, alpha): experiment (PMID 35383123)
- Mafb (MAF bZIP transcription factor B): experiment (PMID 32651223)
- Nphs1 (nephrosis 1, nephrin): experiment (PMID 32651223)
- Nphs2 (nephrosis 2, podocin): experiment (PMID 32651223)
- Pdpn (podoplanin): experiment (PMID 32651223)
- Podxl (podocalyxin-like): experiment (PMID 35383123)
- Pou3f3 (POU domain, class 3, transcription factor 3): experiment (PMID 35383123)
- Ptpro (protein tyrosine phosphatase receptor type O): experiment (PMID 32651223)
- Synpo (synaptopodin): experiment (PMID 32651223, 35383123)
- Tfap2b (transcription factor AP-2 beta): experiment (PMID 35383123)
- Wt1 (WT1 transcription factor): experiment (PMID 32651223)
